microRNA set: NONHSAG037394
Species: Homo sapiens
Database: miEAA, NPInter mature

microRNAs (4):
- hsa-miR-433-3p
- hsa-miR-155-3p
- hsa-miR-665
- hsa-miR-502-5p
